Norovirus Hu/GII.4/Miranda/NSW850K/2011/AU full_polyprotein 1..1699
Homo sapiens, Enrichr library Virus-Host PPI P-HIPSTer 2020

Set type: human proteins that interact, or are predicted to interact, with a virus or viral protein
Resource: http://phipster.org/

Genes (52):
SUMO2 ENAH CBX5 CALR TRAF2 YWHAZ CSNK2A1 DIAPH1 SRC LILRB1 TERF2 ATM VCP HSP90AB1 F2 ESR1 EVL PKM SRPK2 ABL1 CDK2 BRCA1 FASLG EZR CD8A
TAP2 YWHAG VCAM1 GRB2 TRIB3 YWHAQ CUL3 YWHAE BAG3 FN1 CTNNB1 TP53 NPM1 VARS1 STAT1 SFN YWHAH CUL1 TERF1 HSP90AA1 STAT3 EP300 MSN PLEC APP
YWHAB SQSTM1
